Organism: Xenopus laevis
Source: Alliance of Genome Resources disease annotations
Evidence codes: IEA electronic annotation

Associated genes (22):
- bap1.L (BRCA1 associated deubiquitinase 1 L homeolog): marker via orthology, IEA based on BAP1 (Hsa) | implicated via orthology, IEA based on BAP1 (Hsa)
- bap1.S (BRCA1 associated deubiquitinase 1 S homeolog): marker via orthology, IEA based on BAP1 (Hsa) | implicated via orthology, IEA based on BAP1 (Hsa)
- brca2.L (BRCA2, DNA repair associated L homeolog): implicated via orthology, IEA based on BRCA2 (Hsa)
- crp.2.L (C-reactive protein, pentraxin-related, gene 2 L homeolog): marker via orthology, IEA based on CRP (Hsa)
- crp.2.S (C-reactive protein, pentraxin-related, gene 2 S homeolog): marker via orthology, IEA based on CRP (Hsa)
- crp.4.L (C-reactive protein, pentraxin-related, gene 4 L homeolog): marker via orthology, IEA based on CRP (Hsa)
- crp.L (C-reactive protein, pentraxin-related L homeolog): marker via orthology, IEA based on CRP (Hsa)
- gnaq.L (guanine nucleotide binding protein (G protein), q polypeptide L homeolog): implicated via orthology, IEA based on GNAQ (Hsa)
- gnaq.S (guanine nucleotide binding protein (G protein), q polypeptide S homeolog): implicated via orthology, IEA based on GNAQ (Hsa)
- igf1.L (insulin like growth factor 1 L homeolog): marker via orthology, IEA based on IGF1 (Hsa)
- igf1.S (insulin like growth factor 1 S homeolog): marker via orthology, IEA based on IGF1 (Hsa)
- kdm5b.L (lysine demethylase 5B L homeolog): marker via orthology, IEA based on KDM5B (Hsa)
- kdm5b.S (lysine demethylase 5B S homeolog): marker via orthology, IEA based on KDM5B (Hsa)
- kdr.L (kinase insert domain receptor L homeolog): marker via orthology, IEA based on KDR (Hsa)
- kdr.S (kinase insert domain receptor S homeolog): marker via orthology, IEA based on KDR (Hsa)
- mbd4.L (methyl-CpG binding domain 4, DNA glycosylase L homeolog): implicated via orthology, IEA based on MBD4 (Hsa)
- mcam.L: marker via orthology, IEA based on MCAM (Hsa)
- mcam.S: marker via orthology, IEA based on MCAM (Hsa)
- serpine1.L (serpin peptidase inhibitor, clade E (nexin, plasminogen activator inhibitor type 1), member 1 L homeolog): implicated via orthology, IEA based on SERPINE1 (Hsa)
- serpine1.S (serpin peptidase inhibitor, clade E (nexin, plasminogen activator inhibitor type 1), member 1 S homeolog): implicated via orthology, IEA based on SERPINE1 (Hsa)
- vegfa.L (vascular endothelial growth factor A L homeolog): marker via orthology, IEA based on VEGFA (Hsa)
- vegfa.S (vascular endothelial growth factor A S homeolog): marker via orthology, IEA based on VEGFA (Hsa)

Disease: uveal melanoma
A uveal cancer that has material basis in uvea pigment cells.
Identifier: DOID:6039
Synonyms: melanoma of uvea
Parent terms: is a melanoma; is a uveal cancer
